Organism: Homo sapiens
Source: Harmonizome dataset TargetScan Predicted Nonconserved microRNA Targets
Set type: microRNA
Association: target gene-microRNA associations predicted using nonconserved miRNA seed sequences
Measurement: association by computational motif search

Genes (304):
SMIM43, LINC01565, PRR34, KLHDC8B, TPI1, KCNAB1, MLKL, MPZL3, SIRT5, NELL2, VIT, A4GNT, C17orf58, PMAIP1, MDC1, FLT3, ARSD, IL33R, NT5E, NUSAP1, ERCC2, XG, GSTM2, SPTA1, GHRHR,
MRPS23, LOC100505549, LPIN3, MTG1, SCD5, EEF2K, SP100, DPY19L2, CD80, CLCN2, NR2E3, CZIB, MFN1, PSD4, SLFN5, APOA5, PSD2, PRDM4, ZNF662, NEMP2, ADGRE5, SEC14L1, CARMIL1, ULBP1, RAPGEF3,
SLC22A20P, BAIAP2, RHOV, TESK2, TRIM66, MACC1, TRNAU1AP, SLC25A22, POC1B, MZT1, GPR132, RUFY2, VASP, EZH1, PRELID2, SACK1A, PTGFR, ZNF500, PML, RAB26, OTUD6B, RPGR, TUFM, CHRNA2, AMPH,
GOLGA1, TRIP11, ELMOD3, DAD1, DUSP26, ZNF814, CD207, CREB3L3, STAM2, NSDHL, UTP18, DPY30, CYREN, C1orf115, GPATCH4, SOX3, OLFM3, ZXDC, CENPBD1P, ZNF596, ADCY2, PPT1, JMJD4, CAB39, PCTP,
GPSM2, TRIOBP, TMSB15B, GGACT, ICA1L, THNSL1, PARP3, SYNGR1, LCNL1, CCNI2, HMCN1, SYNE1, PPHLN1, RNF185, SLC25A53, ADORA1, MAT2A, GRM5, TESMIN, FAS, CNTNAP3, CNTNAP3B, GALNT17, GBA1, LRRC8E,
ZNF681, ANXA13, VPS53, FKBP1A, USP44, TSPAN33, H2AC11, NUDT10, SRXN1, APOBEC4, PAFAH1B2, NF1, CDC42EP3, MRC1, ZNF517, RNF157, HEY2, TMEM101, BAG5, DCAF16, RUSF1, TET2, CXorf58, CCDC181, CDH1,
MADD, GOLGA6C, FRMD6, RPRML, CASP14, FAABTP, ZNF317, TXLNA, TIPARP, DEUP1, GDAP1, CYB561D2, TRAK2, MRPL10, EPB41L4B, VAPB, SLC28A1, USP43, ZBTB3, LARP6, STX4, ABHD3, TSGA10, GNL1, RGS10,
SESN1, CDCA7L, RANGAP1, SUGT1, UBE4A, YARS1, RMDN3, MAOA, PSMB7, OAS2, KIF26A, RAN, TIMM10B, ATP6V1A, NEFM, DUSP18, USF3, GP9, SPATA12, DIRAS1, KPRP, HEBP1, CFTR, HAUS5, MICAL2,
ABHD12, OLFML1, TTL, PDE1A, PABPC4L, HSD17B13, VPS13B, ADAMTSL5, KLF16, TREML2, CYFIP1, INHBB, DISC1, TPM3, LDB1, CCR4, HRH2, WRNIP1, SRPK1, DENND1B, SBDS, ANK2, HOMER3, MYOZ2, HTR3A,
NEGR1, PALM, OLFM4, KIF18A, RGP1, MELTF, SEC14L4, ZKSCAN5, LRATD1, IL36G, DPP4, CCDC97, DCAF1, KBTBD11, IFITM10, GAN, PHF2, DUSP10, STMP1, ARMH3, NLRP14, PHLDA3, DERL3, LUZP4, KICS2,
TLCD3A, ESS2, STX6, SCARA3, MAP3K6, HNF4G, ZNF211, CFAP44, AARSD1, TOMM6, TMEM192, ARVCF, NTNG1, PGM5, ZNF530, STN1, FZD6, PDE7A, MMACHC, C17orf78, TRAPPC2L, NEK8, TRPM7, LIMCH1, PHF23,
THAP11, TNFRSF13B, RBM23, MALL, UNG, ATG2B, GTF3C3, ZDHHC16, ZBTB42, SFXN3, C1QTNF8, LEPROT, CPA6, TSTD1, COA7, PIP5K1A, STK26, B3GNT6, KAT7, C12orf76, LRRC38, LDAF1, SLC24A4, LHX6, PDGFC,
EXOG, TMEM179B, SLC30A8, PCNP

Gene set: hsa-miR-22
microRNA 22. microRNAs (miRNAs) are short (20-24 nt) non-coding RNAs that are involved in post-transcriptional regulation of gene expression in multicellular organisms by affecting both the stability and translation of mRNAs. miRNAs are transcribed by RNA polymerase II as part of capped and polyadenylated primary transcripts (pri-miRNAs) that can be either protein-coding or non-coding. The primary transcript is cleaved by the Drosha ribonuclease III enzyme to produce an approximately 70-nt stem-loop precursor miRNA (pre-miRNA), which is further cleaved by the cytoplasmic Dicer ribonuclease to generate the mature miRNA and antisense miRNA star (miRNA*) products. The mature miRNA is incorporated into a RNA-induced silencing complex (RISC), which recognizes target mRNAs through imperfect base pairing with the miRNA and most commonly results in translational inhibition or destabilization of the target mRNA. The RefSeq represents the predicted microRNA stem-loop. [provided by RefSeq, Sep 2009] (NCBI Entrez Gene Database, 407004)
Link: http://www.targetscan.org/cgi-bin/targetscan/vert_70/targetscan.cgi?mirg=hsa-miR-22
